Pathway: Thiamine metabolism
Species: Mus musculus
Database: PANTHER Pathway, Enrichment Map gene sets
Identifier: P02780
Note: members projected from human orthologs

Genes (2):
- Thtpa (thiamine triphosphatase)
- Tpk1 (thiamine pyrophosphokinase)
